negative regulation of glomerular filtration
Sus scrofa, Gene Ontology annotations

Any process that stops, prevents, or reduces the frequency, rate or extent of glomerular filtration. Glomerular filtration is the process whereby blood is filtered by the glomerulus into the renal tubule.

Identifier: GO:0003105
Parent terms: is a regulation of glomerular filtration; is a negative regulation of multicellular organismal process
Regulates: negatively regulates glomerular filtration
Aspect: biological process
Evidence codes: ISS sequence or structural similarity

Genes annotated directly (1):
- F2R (coagulation factor II thrombin receptor): involved in, ISS
